# retromer complex binding

Organism: Macaca mulatta
Source: Gene Ontology annotations
Aspect: molecular function
Evidence codes: IBA biological aspect of ancestor; IEA electronic annotation

Binding to a retromer complex.

Genes annotated directly (2):
- M6PR (mannose-6-phosphate receptor, cation dependent): enables, IBA; IEA
- LOC719082 (WASH complex subunit 2A): enables, IBA

Genes annotated directly: enables, IEA (5):
- SORT1 (sortilin 1)
- RAB7A (RAB7A, member RAS oncogene family)
- TBC1D5 (TBC1 domain family member 5)
- IGF2R (insulin like growth factor 2 receptor)
- SNX3 (sorting nexin 3)

Identifier: GO:1905394
Parent terms: is a protein-containing complex binding
